Transcription factor: ZNF788P (zinc finger family member 788, pseudogene)
Species: Homo sapiens
Database: ChEA3, GTEx co-expression library
Content: the 300 genes whose expression follows the factor's most closely across GTEx samples

Co-expressed genes (300):
SNRNP48, ZNF493, ZNF286B, DNAJC9, USP45, ZNF286A, ZNF785, LINC01772, ZNF549, ZNF283, MCM3AP-AS1, ZNF337, SMG1P7, ZNF347, PAXIP1-AS2, SPIN3, RAD52, WAC, HEATR6, PAXIP1, TAS2R4, PSPN, ADAM20P1, CROCCP3, ZFP82,
TAS2R5, ZNF284, XPO1, ZNF227, FAM41C, ZNF702P, WASIR2, ALS2, MTBP, ZNF630, ZNF732, RBFADN, HSD17B1, ZNF623, ZNF461, NSD3, ZNF844, ZNF519, RPAP2, ZBED8, PUS7L, C20orf204, ZNF738, CNPY1, DFFB,
ZNF30, EN2, ZNF484, CRTAM, RGPD6, ZIC4, BARHL2, ZFP37, ZNF225, PLEKHA8, ZNF175, GABRA6, MTCL1, UPF3B, KCTD6, KIAA1614, ZNF718, ZNF547, MTCL2, VAX2, ZIC2, TFAP2E, ZNF32-AS1, LINC00304, ZNF250,
ZNF221, ZFP30, CAPN10-DT, ZIC3, UNCX, ZNF528, NEUROD1, DCAF17, PDE6C, CERS5, PPFIA4, LINC02102, SRGAP2C, STARD4-AS1, ZIC5, LINC02054, PRANCR, HES7, KMT2A, PURB, TBCK, MED17, MDGA1, YEATS2, ZNF816,
TRIM52, ZNF132, PROX2, EZH1, FAM133B, KCNK9, CACNA1A, SHF, ZNF248, ZSCAN26, BARHL1, ZNF382, CCDC175, MIR124-1HG, ZNF781, CBLN1, PRR35, ZNF585A, ZNF776, ZNF14, SLC35F4, EMSY, GRM4, ZNF521, CCNP,
MAB21L1, ETV1, ZNF285, AKAIN1, BICD1, TLE2, TIAM1, GPALPP1, NREP, SHISA8, TMEM178A, ZNF605, ZIC1, SRGAP2B, LRCH3, CHN2, HINFP, ZEB1-AS1, CLK4, CBLN3, VSX1, STAM-DT, SNORD124, ZNF420, UBAP1L,
ZSCAN30, ZNF614, JRK, KDM4C, CEP295, ZNF182, PKD1, PWWP2A, VWC2, RUNX1T1, TMEM145, TLX3, TRMT9B, ZNF767P, CRYGS, LUC7L3, ZNF566, CAMKK2, NKAPP1, PCID2, PAX6, ZNF793, TAS2R14, MAP3K7, RBM12B,
EML5, FGF17, BRICD5, AASDH, GDNF-AS1, LINC00115, GACAT2, TUBE1, TMC2, ANKS6, PRRT2, TRIM67, STRC, TMEM81, VN1R1, ORC4, TRANK1, XKR7, ZNF445, TMEM266, SRRM3, OTX2, WSCD2, ZNF253, MYT1,
TAS2R19, ZNF442, MMP24, MICAL2, RCCD1, SKI, RAPGEF6, HYPK, ABLIM1, FAM156B, ZNF551, FANCG, DROSHA, PRKCZ-AS1, NPIPA2, CAMK4, KCND2, SRRM4, FGF3, RBM4B, GRIN2C, KCNAB3, KCNC1, KLHL3, PCDHGC4,
TSPAN9, RBFOX2, FSTL5, LINC02010, KCND1, ZBTB18, ZP2, AP4B1-AS1, ANKLE1, ZSCAN23, MKRN7P, MAP3K12, ZBTB41, SYT2, CELF1, ZNF510, ZNF625, CEP290, RELN, FLCN, MUTYH, TIGD7, NVL, UBXN7, EED,
TMSB15B, MINDY2, NPIPA1, CPSF6, INTS6-AS1, BIVM, ZNF418, NPTX1, ZNF780B, SP4, ZSCAN22, OIP5-AS1, GRM1, NPFF, DNA2, SYNE1, ZNF615, NYNRIN, ZNF674, POLR3F, ADAM22, KRABD5, UBASH3B, HNRNPA1L2, LRRC74BNL,
LCN8, GABRD, COL13A1, LYSMD1, FAT2, GPATCH8, PCDHA8, TRPM7, WFIKKN1, C2CD5, ZNF112, STXBP5L, RBM14, TSPAN5, NUDT17, ZIK1, DUSP12, ZKSCAN7, CEP44, LINC02556, PLCG1, ENO2, TRIM3, PCDHGA6, CHD7
